coronary artery disorder
Homo sapiens, GenCC gene-disease validity submissions

Identifier: MONDO:0005010

Genes (3):
- ANGPTL8 (angiopoietin like 8): limited (autosomal dominant, PanelApp Australia) PMID:33909604
- KALRN (kalirin RhoGEF kinase): limited (autosomal dominant, PanelApp Australia) PMID:17357071 PMID:27421267
- RECQL5 (RecQ like helicase 5): limited (autosomal recessive, Ambry Genetics)
